# GO0006611 protein export from nucleus

Organism: Mus musculus
Source: miEAA, miRWalk GO mature

microRNAs (8):
mmu-miR-149-5p mmu-miR-15a-5p mmu-miR-24-3p mmu-miR-26a-5p mmu-miR-297a-5p mmu-miR-340-5p mmu-miR-425-5p mmu-miR-541-5p
